# urea transmembrane transport

Organism: Candida albicans SC5314
Source: Gene Ontology annotations
Aspect: biological process
Evidence codes: IEA electronic annotation

The process in which urea, the water-soluble compound H2N-CO-NH2, is transported from one side of a membrane to the other by means of some agent such as a transporter or pore.

Genes annotated directly: acts upstream of or within, IEA (5):
- DUR7 (Dur7p)
- DUR32 (Dur32p)
- DUR4 (Dur4p)
- DUR3 (Dur3p)
- DUR35 (Dur35p)

Identifier: GO:0071918
Synonyms: urea membrane transport
Parent terms: is a urea transport; is a transmembrane transport
